Organism: Homo sapiens
Source: Rat Genome Database disease ontology annotations
Evidence codes: IAGP association of genotype and phenotype

Genes annotated directly (1):
- RFX6 (regulatory factor X6): IAGP from ClinVar PMID:25741868

Disease: Martinez-Frias Syndrome
Identifier: DOID:9006077
Synonyms: Diabetes, Neonatal, with Pancreatic Hypoplasia, Intestinal Atresia, and Gallbladder Aplasia or Hypoplasia; Pancreatic Hypoplasia, Intestinal Atresia, and Gallbladder Aplasia or Hypoplasia, with or without Tracheoesophageal Fistula
Parent terms: is a gallbladder disease; is a intestinal atresia; is a syndrome; is a Tracheoesophageal Fistula; is a diabetes mellitus
